BOD1
Homo sapiens, miEAA, miRTarBase mature

microRNAs (10):
hsa-miR-450b-5p hsa-miR-140-3p hsa-miR-3680-3p hsa-miR-142-3p hsa-miR-4758-3p hsa-miR-29b-1-5p hsa-miR-4323 hsa-miR-507 hsa-miR-129-5p hsa-miR-557
